Organism: Gallus gallus
Source: Gene Ontology annotations
Aspect: cellular component
Evidence codes: IEA electronic annotation

Genes annotated directly (1):
- RNMT (RNA guanine-7 methyltransferase): part of, IEA

GO term: mRNA cap methyltransferase RNMT:RAMAC complex
A protein complex that consists of RNA guanine-7 methyltransferase (RNMT) and RNA guanine-7 methyltransferase activating subunit (RAMAC) and is involved in mRNA cap methylation.
Identifier: GO:0160130
Parent terms: is a methyltransferase complex
